Organism: Homo sapiens
Source: ENCODE eCLIP, as collected in the RBP Gene Set Collection v1.0
Content: genes whose RNA carries reproducible eCLIP peaks of the protein in the named cell line

Bound RNAs (2447):
RNU2-68P, CAD, RNF216, NUBP2, PIH1D1, ANKRD13D, IL17RE, SBNO2, ZNF692, PHAF1, PCSK6, RPL23A, RPL35, TAF6L, TMEM256, SNHG3, GSDMB, MPHOSPH10, PLA2G4B, MIR939, LRP5, POLD2, SF3B2, ZBTB35, DUS1L,
PDE8A, MLXIP, PMM2, RECQL5, PSAP, PCBP4, CYP4F3, BCL2L12, PCIF1, SH3BP2, MIR6758, VPS25, IDH3B, APOM, R3HDM4, BPIFB2, UBE3C, EIF4G1, ZNF414, GANAB, KMT2B, DNAJC9, NPM1, TWF2, EIF6,
USP31, BUD23, NAPA, CHD6, PACSIN2, ACADVL, NRP1, STRADA, TLN1, ZNF282, SLC25A28, CYFIP1, DAB2IP, LPIN3, AKR7A2, MIR6741, NPLOC4, PANK4, INF2, ATP7B, CAMSAP3, PSMD13, SHISA5, ZNF219, PTMS,
RRP1B, PABPC4, SHC2, DPH7, UBE2O, PPAN, RAP1GAP2, MYO1C, COASY, MRPL27, SCRIB, SHROOM1, TCF3, GAA, A2M, NPC1L1, RNF5, ARHGEF7, PHRF1, NLGN2, VPS9D1, ULK3, MAN2A1, SLC30A7, DCAF8,
PLBD2, RBM6, ZNF445, KDM3A, HNRNPC, PTPRH, POLR2A, WRAP73, PRKCZ, RNPEPL1, APEX1, GSE1, PRKAB1, EPS8L3, POU2AF3, TFR2, ZNF420, WBP2, DNAH1, PNKP, OXA1L, NAGS, XGY2, METTL25B, MXD3,
AP1G2, KIZ, ERN1, STARD3, MPRIP, CDK11A, PLK1, ECPAS, KIFC2, PTDSS2, GPS1, CIAO2B, INTS15, MERTK, SNHG16, DDX17, HLA-E, NBEAL2, TRO, ANKS3, WDR81, ZNF512B, ULK1, MARF1, YDJC,
TRPC4AP, AGO2, TRAPPC12, SHB, TAF1B, SNHG17, SSH3, CIC, RPS13, WDR6, MRPS2, SCAP, MIR6847, DNAJC5, RPS19, PUS1, GAMT, PLOD1, WSB1, IMMP2L, IL17RB, PLCXD1, PFN1, NFATC2IP, C11orf98,
HNRNPM, GLYCTK, FAM120A, TMEM150A, FAM50A, KIFC3, INSIG2, DENND5A, ZNF146, ZNF274, PRPF6, TET3, IFFO1, NOP16, FAM193A, THBS1, CENPT, RBM10, RNF220, PRPF31, EME2, SFI1, TMEM14C, SRSF11, WNT3,
NELFB, TRAF4, TRIM11, RNF43, BICD2, TRABD, DCXR, ATAD3A, ASB1, PICK1, RPS9, RPL13A, GTPBP1, SLC43A1, SNRNP70, HDAC10, GRINA, SACK1G, MTHFR, CCNY, KRTCAP3, STAT6, SLC7A11, NOP2, MIIP,
BCL2L2-PABPN1, GPX4, REV1, MYO1A, FMO5, ENTPD6, DDX56, RFNG, GET4, TEN1-CDK3, RHBDF2, HIP1R, MLLT1, DAGLB, MAZ, PWWP3A, ACTR1A, SMOX, MFSD12, EDC4, GPR35, BCL2L2, GLUD1, COL27A1, KMT2D,
SIK3, GRK2, CCDC93, PPAT, VAV2, CASTOR3P, AMN, SFPQ, NEU4, MED16, RPL31, ZMIZ1, SNHG32, DNAJB1, ARHGAP27P1-BPTFP1-KPNA2P3, MIB2, MCRIP1, RAB35, RHBDD3, SERPINE1, DNAJA3, UQCC1, PPP6R3, CYP2W1, SCMH1,
RPUSD4, PIGQ, MMD, WASH8P, LRP10, E4F1, GGCX, SLC67A1, ATG16L1, RPS6KA3, SLC7A1, POLR3E, UBR5, PIP5K1A, MCF2L, MAPK8IP3, TPRA1, EFNA1, FAH, MAPK3, EXOC7, ARMCX3, MRPL12, LBHD1, TMEM120B,
SMARCD2, WDR45, INSR, AMBP, CLK1, PTPRA, FBXO21, SARDH, RPLP0, NDUFAF3, NUP210, CDK18, NCOA6, GIGYF1, RPL10, RAB11FIP3, LIG3, SUSD1, RAPGEFL1, TMSB10, SATB2, L3MBTL1, DHX34, CTC1, ACTB,
APEH, RANGAP1, ODF2, ZNF500, IP6K2, PATZ1, HUWE1, TGFBR3, ACSS1, SPTBN1, APOA1, RPL28, ATG2A, SBNO1, SPPL2B, CCDC9, CRTC2, TMEM86B, SLC6A11, TCIRG1, ARHGDIA, MYO18A, MIR6820, SLC25A33, MST1P2,
NIPSNAP1, PCNX3, IVD, GK, LRP4, GDPD5, MXRA8, RAB17, SLC4A11, SLC25A42, ABCG8, OSGIN1, EPAS1, DHRS1, CLTCL1, LARP4B, NDRG1, D2HGDH, ACIN1, CHTF18, TBL2, CBX4, IARS1, NME4, UBE2Q1,
GTF2H4, TGFBR2, ARHGEF1, AKNA, MYO19, ARHGEF3, FGL1, VAMP8, SNRPB, AKR1C2, INTS3, DHRS3, HERC2, ZIM2, TRAM2, PCGF2, TECR, GTF3C6, EP300, TRAF7, PSMC4, MVB12A, ACY1, GUK1, SHANK3,
AGAP1, MOSPD1, NFKB2, GTPBP3, NBR2, HDAC4, DNAJC11, PLEKHM2, TUBGCP2, SOD2, PRRC2A, PROSER3, DGAT1, ZC3H3, NPAS2, RPS15, SLC47A1, XPO5, NPM2, SLC66A2, MUS81, PPP1CA, MACF1, SYMPK, SNHG7,
ACBD4, SNHG1, DELE1, JMJD4, GSTO1, SFXN5, ERBB3, PIGL, SORBS3, NEDD4L, LBX2, AKAP8L, USP34, VWCE, MTCL2, MIR4517, XYLB, MTA1, ZGPAT, ATP11A, LINC00963, GRAMD1A, COG7, RPL13, FKBP8,
ASMTL-AS1, ANKZF1, UBE2Q2P1, SEC24C, PFDN6, WDR45B, NOB1, CDC42BPB, APOB, RPL19, ATP13A3, KDM5D, BCAP31, EIF3K, TCF25, IGHMBP2, AP2A2, TRIM71, WDR74, RALGAPA1, ST7L, APOE, MIR6846, CREBBP, CGREF1,
HSP90B1, EEF2K, PLEKHG2, CIZ1, RAE1, ZNF384, RRBP1, EEIG1, GBA2, RRP9, EPN1, DDC, SETD1B, SEC16A, MBTPS1, TAX1BP3, MAT2A, TMBIM1, NAPRT, NFKBIA, ANKRD11, CRAMP1, UQCRC1, APOL2, HNF4A,
MTHFD1L, ARID5B, F10, TRMT2A, IPO4, COMTD1, CEP131, SNX17, BDH1, KDELR1, SHARPIN, IPO13, VPS33B, PFAS, ACSF3, DDX39B, RNPS1, CFB, CCDC85C, ILF3, STX2, CDIP1, ATP13A2, ANKRD10, FN3K,
RPS17, PHLDB1, CSDE1, ARAP1, GFUS, AKT2, PKD1P6, CNOT12, PHYKPL, WDFY2, SMPD4, DPP9, CSKMT, MYO9B, CTSB, SLC2A9, NT5C, SEMA3F, PPT2-EGFL8, ST6GALNAC6, RAB40C, STAT2, IFI27L1, DDX12P, THBS1-IT1,
HIPK2, PELP1, RGS12, TOPORS, AXIN2, SRP68, MAGED2, BOK, FAM120B, XPO6, CES1, SMARCD1, KIAA0930, CDC42EP1, PGF, SLC6A9, PYCR1, BRAT1, MAPK13, ATP5MF-PTCD1, TXLNA, TGM1, FDPS, SFSWAP, DMKN,
KANK1, CLCN6, ZNF263, FTCD, HSPA12A, HPN, INS-IGF2, MARK2, SPIN3, SCNN1A, ANXA6, RBCK1, ANAPC7, TRAF2, CYBC1, SLC38A2, SIRAL2, SOX13, HLF, RNU2-6P, ZNF783, TBC1D16, SECISBP2, CARS1, ANAPC2,
AKAP1, KSR1, LINC01273, THOP1, STAT5B, SELENOO, INTS11, SLC22A3, ERI3, TP53, COCH, HDAC8, ZMYM3, PFKL, SNORA70, MTSS2, GALNT2, SERPIND1, CES2, MAST3, LTB4R2, STAMBP, TNFRSF10D, SERPINB1, PTK2,
RCC2, TADA3, SIRT7, MTMR3, SLC6A8, DDX55, LINC01348, TRNP1, ATG9A, NAT10, SURF4, GPT, ARHGAP4, DCAF11, ABCA1, RPL9, DPH2, CDKN1A, NDOR1, TAPT1-AS1, PGD, ATP5F1B, MAN2A2, SF3A3, TMEM276,
PRDX2, GCLC, CSNK1D, KLHL17, GAPDH, TONSL, ENPP1, ROGDI, FCGRT, SLC3A2, MPST, HYAL1, RPL23, TEAD3, TRAP1, TRIO, CFLAR, CTDSP1, CTSA, STRN4, STK11, B4GALNT4, KIAA1217, LAT, CLK2,
OSBPL2, FTL, EIF3B, NAP1L4, PTCD1, EPS15L1, CEP95, BRF1, USP22, PPP2R1A, FASN, DDX54, SDF4, PTPRS, STOML2, ADRM1, BRD4, SMPD4BP, PRR5, EHMT1, HGFAC, KMT5C, CHFR, TM4SF1, TPD52L2,
TDP2, PPP2R3B, IRF9, UBE2E1, AGT, DHPS, ARHGEF40, GPI, LGALS3BP, PKP3, PLXNA3, F2, ASGR2, LMBR1, LONP2, MBD3, PSMF1, CNDP2, NKTR, DNAAF9, PTMA, SRGAP2, BLTP2, CLSTN3, NHSL1,
NR0B2, RILPL1, METTL22, TKT, TMEM259, INPP4A, CROCCP3, NICN1, RPL34, AMT, ZFYVE27, NARF, CREBZF, NUP188, ZFTRAF1, VPS39, VPS4A, SLC25A10, HMBS, MARS1, OTUB1, KDM4B, NAXD, TNIP2, LINC00910,
HNRNPA2B1, DNAJB12, NPIPA9, SHMT2, UVSSA, MGAT4B, DDX11, CDHR2, SFXN2, SGTA, SPATA25, CHERP, TGIF2-RAB5IF, PTPRM, QRICH1, AFDN, ARFRP1, NDRG2, GCN1, TRIM27, NDUFA13, NEDD4, MIER2, GADD45A, AOPEP,
TTC28, CARM1, NAT9, CCDC17, P3H1, SEMA4C, CENPV, SEC23B, NAA40, POLRMT, FST, SLC2A8, ARRB2, B4GALT2, ZC3H18, LRRC41, SH3PXD2A, CLUHP3, REXO1, EIF3G, BLOC1S5-TXNDC5, PARN, UBR4, FLOT2, AGRN,
C2orf72, KLHL42, IRAK1, PYCR2, ANKRD23, GGA2, PDXK, GNL3L, GLTPD2, POGZ, FAM193B, PDXP, ASXL1, ARHGEF17, PACS1, PSMC5, TMCO6, ST3GAL4, ABCD1, SAT2, CHKB, TFE3, MACROH2A1, ARID4A, TP53I13,
TULP4, CYB5R3, ECHS1, RPS10, SNHG4, ASAP3, MIR3940, RING1, RAP1GAP, WWC2, FBXW5, BAIAP2, TAF1D, MAN2B2, SLC16A3, DDX12B, IER3, HNRNPA1, MIR7109, DGCR8, CLASP1, COPG1, WDR4, GUSBP11, ZNF337,
CAPZB, SCARB1, ARHGAP35, DNMT3A, WRNIP1, TECPR1, WDR73, TRIM65, CCDC57, MRPS5, PACS2, WDR43, ECH1, ALDH4A1, DHRS2, ZNRF1, SUPT5H, RNF31, HAGH, AMDHD2, EXOSC4, IKBKG, IQSEC1, MYO5C, POLR2E,
GALE, COX4I1, ERF, GYS1, FLOT1, GPAT4, USP7, ECI1, CYTH2, SERPINA3, CENATAC, EFTUD2, HK2, RANBP3, MTCH1, GMPR2, WARS1, CDK10, MORF4L1, DND1, ZNF189, SF1, TTC17, PPIL2, LRRC8D,
SGSM2, DYNC1H1, KDM6B, STK25, DDX39A, GRHPR, DBNDD1, ABCC3, ASPSCR1, ITIH2, PTP4A3, NQO1, ANKFY1, CA5A, ITPR3, GNA11, GPS2, RUSF1, GATAD2B, SLC23A2, MICOS13, CHKB-CPT1B, SRM, NOMO3, MST1,
DHX38, MLF2, RTEL1, LARP1, DLGAP4, DDX27, ARF1, HIRA, ITGA1, LRIG1, PCBP1-AS1, GIT1, TALDO1, TNRC6A, KDM4A, CPT1A, TBCK, NID1, QRICH2, SLC25A29, LARGE2, FBRSL1, TIMM44, HNRNPAB, SERINC2,
AEN, HCFC1, RHBDL1, MYO1D, VAMP2, SNHG29, FBXO17, TLE3, AKR1C1, FOXK2, FKBP11, ARHGAP26, EEF1A1, CARD10, TMEM141, TXLNG, CALCOCO1, MDC1, HACD2, TNRC18, HAAO, ZNF207, SHKBP1, ANKRD52, AAAS,
MCTS2, RPS18, LCAT, ZNF787, EIF4G3, GGA3, DDIT4, CLEC16A, DGKZ, MRPS25, PTTG1IP, AKT1, SSUH2, SLC5A9, SSBP4, RABL6, PVT1, COL9A3, PPP1R12C, UBR2, LSM14B, SEC13, LDLRAP1, HS6ST1, CROCCP2,
MMP24OS, EGFL8, CC2D1B, RANBP10, ANO9, PBX2, DAPK3, RRP12, KAT2A, MGAT5, POFUT2, PSME3, PCMTD2, DBN1, FABP1, PILRB, TRIM66, SLC22A23, EHBP1L1, TMEM63B, EPHA2, VARS2, ATP13A1, CRLF1, MLST8,
TGFBI, OBSL1, TOMM40, HDAC3, UGDH, MAP2K3, PDCD6-AHRR, ZFP90, SLC26A1, NSUN5P2, NPRL3, SS18L1, TBC1D4, CTBP1, GOLGA2, UBTF, SLX9, ASLP1, RCC1, ATP2A2, CCND1, TNFRSF1A, UCK2, MTOR, THOC6,
RSRP1, PLEKHA1, PLEC, F7, THAP7, TMUB2, TLE1, KANSL1, PRSS53, BRD9, AFG3L1P, MSTO1, PCID2, INO80E, DDB1, RPL18, RNF44, GTF2IP7, DIP2A, PLXNB2, PSMB7, RGL3, KHSRP, NKD1, SESN2,
UCK1, TTLL12, NUCLEOLIN, SMAD6, MCM3AP, SAFB2, MIR1228, IGDCC3, SRSF4, TEAD4, ARMC5, CHRD, GNB3, UBA1, PRMT5, PAH, RAB3GAP1, DMTN, TUBB3, SREBF1, XAB2, GATAD2A, ZMIZ2, MTSS1, SLC12A7,
CTDP1, QARS1, SART1, SMO, PDCD6, DNAJB6, FTSJ3, VEGFA, APOA2, TNPO2, TKFC, KLF6, MLXIPL, UBN1, SHANK2, BAHCC1, PDCD11, RTEL1-TNFRSF6B, MECP2, ATG4B, MOB2, CDC34, KIF1C, SCYL1, TOM1,
SART3, HM13, KIAA0319L, AMPD2, PPP4R1, DDX5, TOP3B, UNKL, APOC2, PATJ, MSH5, ZNF140, SLC25A25-AS1, WDR13, EXOC3, CERK, U2, XBP1, DAPK1, MRNIP, ACTN1, GMDS, LGALS8, NELFCD, HHEX,
RPS11, LYPLA2, RNU2-4P, PKDCC, SEMA7A, S100A16, ATAD3B, CABIN1, PPP4C, GTPBP4, MACROD1, RRP7BP, CENPX, DNAJB2, ATP8B2, IGF2BP3, IGF2R, SLC25A37, RPS21, NSMF, UNC13D, IKBKB, USF2, HARS1, ISYNA1,
SERINC3, SLC75A1, LDLR, CLCN7, SH2B1, PHKA2, RPL37A, ORC2, IMP4, ARHGEF10L, TTL, CCDC200, GPAM, ERBB2, CSNK1E, AGAP3, MTA2, LIN7B, AJUBA, PDXDC1, FANCL, OGFR, JMJD8, CLN3, FLCN,
CMTR1, ITPA, PVRIG2P, AP2A1, PCK1, MTG1, LSS, MIR6716, CNOT1, LIMK2, MDN1, MIR22HG, AFMID, PTPRU, RSPRY1, MGRN1, DNAJC12, YBX3, MIR1281, UBE2D3, NOL6, NSUN6, SRRT, ZDHHC11, ATG16L2,
SMARCC2, TIA1, PBXIP1, PCYT2, LTBR, VIL1, IGSF8, SGF29, IL18BP, CERS4, LINC01089, ERGIC1, MIR6745, FGA, ZC3H12A, NOP56, FOXP4, GAS5, SPIRE2, ID1, WDR18, STARD13, BAX, FMNL2, MIR6729,
ABCB6, LTB4R, CDYL, FASTKD4, SENP3-EIF4A1, KIAA1191, SERPINF2, UCKL1, ZNFX1, RANBP1, SLC9A8, GNAS, LONP1, TMED4, NEK9, CYTH1, SLC25A6, SLC4A2, DDX31, OGFOD3, GOLGA6L9-OT1, GRAMD4, RCN3, RBPMS, CPNE1,
TRIM41, HEXA, RABEPK, RPL12, RBM3, HSF1, GLYR1, PPIF, MCRIP2, IST1, SERPINA1, IL32, EML3, ZNF251, ARHGEF11, NPEPL1, XPOT, SIX5, SNHG19, PURPL, RABGGTA, SUPT6H, COQ8A, MOV10, EHBP1,
RNU2-36P, PRPF18, PPP5C, MYO15B, UNK, PCBP2, UBE3B, U2AF2, SLC17A9, S100P, NOTUM, ITIH3, ESRP2, FKBP10, UBE2J2, TIAL1, CDK3, SNRPA, DNM2, RER1, CHD1L, TCHP, NGDN, HSH2D, MIR6776,
SIN3B, COMT, KLHL21, CRTC1, SLC38A5, CDS2, C2, RBM28, CAPN3, PLCG1, CNPPD1, GNPAT, NCAPD2, NINL, URB1, PIK3CD, ZNF598, IGF2, PLEKHH3, GTF2IRD1, SPNS1, EIF2B5, DDX3X, ALDOA, TMX2,
KLF7, SNF8, IFT140, UTP4, ACAD10, CBX6, HSBP1, ABCC1, ANKLE1, AVL9, PPP2R2D, USP10, LONRF3, CNKSR1, AP5Z1, PRODH2, HSF4, SLC6A6, TMEM234, RPL7A, UNC45A, SLC22A1, PPP6R2, NFXL1, PLXNB1,
MDM2, HNRNPL, MRPL52, NDST1, PABPC1L, AKAP17A, KLHDC4, TEX22, PLK3, PMPCA, SDR39U1, MIR6872, CPT1B, ACOT9, GTF3C1, CTTN, SNRNP200, TUFM, IGF2BP1, CC2D1A, VDAC1, MAD1L1, BTN3A1, LRRFIP1, LANCL1,
C5, NPDC1, CTIF, AHCY, HADHA, RPLP2, TTC38, HSPG2, EXOC3L4, SH2D4A, LMAN2, GPAA1, TPT1, UAP1L1, DVL1, PRKCD, ASGR1, ERCC2, PRXL2A, CLMN, LENG8-AS1, SUN1, LAP3, EP400P1, C8orf82,
KHK, ARFGEF2, ACAA1, ABHD12, TP53INP2, ING5, CAPN15, MYRF, SGK2, ZCCHC14, NTAN1, CTDSP2, EMC9, MALAT1, FARP1, MXD4, POMT2, IFT172, TMEM181, CCN2, STIP1, GAPVD1, ZNHIT1, SLC13A5, ANKRD27,
PIP5K1C, GPC3, TPCN1, KLC1, ARHGEF2, OPLAH, RNH1, PISD, GSTA4, WIPI2, MIR4690, ENGASE, ZFAND3, MOCOS, ACTG1, CD46, RREB1, TRIB3, PKD1P5, UBQLN4, OSBPL7, CNP, BST2, ARPC4-TTLL3, CST3,
RIPK1, ATXN2L, ZC3H7B, TAOK2, SIPA1L3, TSC2, SRSF6, ALB, LRRC47, PSMD3, TREX2, DRC4, DXO, USB1, TGIF2, PHF1, RHBG, EIF4A3, CALM3, NOL4L, MIEF1, CEP104, MED15, GNB1, KLC4,
NEDD8, HDAC1, ESYT2, CRELD2, AMDHD1, ATN1, NCOR2, NAALADL1, SLC11A2, CYC1, NONO, MTRF1, PSEN2, ANKRD39, LMTK2, ZKSCAN1, AFP, RALGDS, MEN1, CASC19, C1orf122, DVL2, HNRNPA3, BANP, TRAPPC10,
GLUL, CEP170B, DYNC1LI2, CRELD1, RNF10, BCL6, OAZ1, RPL11, NUP85, FAN1, ACTR1B, WDR59, ANPEP, SGSM3, GOLGA7, ZNHIT3, RPL10A, CADM1, RNU2-30P, PIK3R2, MRPS15, YARS1, ZNF408, TEPSIN, RPUSD1,
TRIR, TELO2, BISPR, SLC26A11, CCDC183, ADD1, RBM25, ARHGEF16, ACP1, SSRP1, PPP1R13L, PPP1R12B, PTCD3, GPR108, HNRNPLL, COMMD4, ZFP36L2, TNS3, TSC1, INPP5D, MINK1, ELAVL1, TMEM63A, MROH1, TBC1D20,
RTKN, RETSAT, ARAF, HDAC5, SERPINB6, LAMA5, COLGALT1, VMP1, KDELR2, CDK4, SLC22A31, AIFM2, TEP1, EHMT2, C22orf39, STAT3, ANP32A, PCGF1, PPP6R1, TAF6, CAMTA2, TMEM14B, STK32C, TJP2, QTRT1,
DOCK1, PCED1A, MTG2, PTBP1, AACS, ABCC2, XRN2, NADK, BPHL, DUSP3, RNU6-9, POLR1C, CHD4, CREB3L2, HOGA1, E2F4, PVR, CABLES1, NDUFA3, URM1, NAA10, RRP1, PTPRF, LRP3, PRMT1,
PUF60, RAD23A, SLC25A39, PKD1P6-NPIPP1, ACSF2, MAU2, NXF1, AMMECR1L, INTS1, CD2BP2, CCDC142, SRSF5, EFNA2, RERE, PNPLA3, GATD1, AARS1, MAFK, DBNL, SRSF2, BRD1, CACNA2D4, RELA, CARD9, SLC7A5,
EIF2B3, RNF166, SYNE3, LIME1, LRRC24, SLC39A5, LENG8, SSR4, EIF1, UBALD2, MYC, CIRBP, ATP2A1, NR1H3, CNNM3, SEMA3B, WNK4, NCKAP5L, RALY, NDUFV1, CLUH, NPC1, IFRD2, AKAP8, SLC2A4RG,
SQSTM1, LMNB2, SYTL1, ITPR2, WASH3P, PEX6, GGA1, CLASRP, TAF4, GPR107, CDK16, DENND2B, CHMP6, SRRM2, LZTS3, PIM1, EXD3, UBE2Q2P2, TTYH3, SF3B3, GDI1, PCCA, AURKAIP1, DOT1L, HPS1,
USP19, NOC4L, PABPN1, NECTIN2, MRPL28, RBM38, LRRC75B, SLC7A6, ZFPM1, MIF, PTOV1, PYGB, PSMA7, MYBBP1A, NOP14, ZNF444, GCDH, MAPK12, GID8, ACSM3, RNF126, EMC8, PTGES2, THOC5, ABCC6,
JMJD7-PLA2G4B, FBXO31, BRD2, VCL, ZNRF3, NOP53, SPATS2, OS9, FZR1, MKNK2, SMTN, CYP27A1, TCF20, CTNNA1, PHLDA3, ARFGAP2, ABHD16A, SLC35H1, TMEM147, EPHB4, YJEFN3, CWC25, QTGAL, DEF8, PRPF8,
CMIP, SRSF1, SLC1A5, AIMP2, CNTNAP1, ARID3A, SUGP2, RAVER1, GPT2, EEF2, FLNA, PHF2, CNPY3, PIM3, LY6G5B, PDPR, MICALL2, TRMU, ALOX12P2, CLSTN1, RALGAPA2, DIAPH1, WDR46, TMEM9, HLA-A,
DDX51, MIR6732, NSD2, KPNB1, UBALD1, FKBP2, MMP11, CDAN1, FCHSD2, ERRFI1, PLOD3, HYOU1, TBC1D22A, VAPB, CPSF4, FAU, KDM2B, RPH3AL, P2RY11, SEMA4G, RHOT2, TPRG1L, PDPK1, DGKD, DAGLA,
CORO7-PAM16, FBXL19, HNRNPH1, RNF213, PSPH, STX16-NPEPL1, ENO2, CNOT3, RPS8, TNFRSF14, RBM12, CDC16, POLG, APRT, NT5DC2, CAPNS1, MIR6772, NUDCD3, SFXN1, HNRNPF, ABCD4, GDF15, LPCAT1, ST3GAL6, ERGIC3,
IMPDH1, RNU2-23P, RACK1, HGS, TPTEP2-CSNK1E, ARFGAP1, MAP2K2, TM9SF4, EP400, MIR6789, DLG5, PGAP6, GTPBP6, RPS7, HGD, HDAC6, HDDC3, PCGF3, RBP4, ZNF664, CCDC137, PITPNB, LINC00920, CTU2, VPS16,
AAMP, IGF2BP2, TRIP10, STAU1, MIR3064, SMYD2, CHKA, ADCK5, UBAC1, RPS28, PRR5-ARHGAP8, ACVR1C, PI4KA, RNF123, HMGN1, USP36, SEC61A1, GRB7, MADD, TBCD, TIMM13, ACOX2, FGFR4, ROBO1, CPSF7,
MED24, RAB24, STARD10, NUDT16L1, ACOX1, PPAN-P2RY11, GRTP1, CSNK1G2, PRPSAP1, SKI, ANAPC5, CYB561A3, INTS10, ANKRD65, SIRT1, SNORD55, DHX37, C2orf42, ALYREF, RPTOR, CXXC1, HDAC7, FAM20A, CLK3, RPL8,
PIKFYVE, MIR34AHG, FN3KRP, RPN2, TRRAP, WDR91, FAAP100, ACAP3, TUBB4B, MPV17, CDK5RAP2, FBRS, PACSIN3, RIT1, PIPOX, DOCK5, DCAF13, HACL2, GREB1, AQP3, NIP7, TMC6, SMG5, FCSK, SH3BP4,
NECAB3, ATP6V1G2-DDX39B, TFG, ABCA7, GOSR2, PRPF40A, HSPA9, IL4R, ICAM1, SPON2, CAPN10, PSME1, MFSD11, ATP6V0C, ZNF592, TCF7L2, VPS28, RFLNA, TMEM184A, SREK1, SMARCB1, SLC38A10, SLC25A1, PNPLA2, DCTN1,
UPF1, SLC12A4, KATNB1, ASL, METTL26, MLX, MCM7, ARRB1, MAN2C1, NACC1, NUDT22, METTL16, TRNAU1AP, MIR1292, H3-3B, FAM168B, WDR77, SETD6, SERF2, HAGLR, MYL6, RPL30, CAMK2N1, CLIP2, RNU2-2,
OGT, SLCO4A1, ZDHHC8, SUGP1, MRPL55, MRPL38, PKD1, DNMT1, GPRC5C, PHC2, TYK2, ACADS, AUP1, GALNS, MIDN, CIAO3, SND1, AARS2, PITPNM2, SAFB, FGFR3, RECQL4, MRPS26, HPS4, WDR1,
TBC1D8, AP3D1, CUL7, GOT1, TNFRSF10B, MYH9, SCAMP4, ZFAS1, NDUFA7, ERCC3, NCKIPSD, SETDB1, POLR2F, SORL1, ANKMY1, YPEL3, DNHD1, CSAD, ATP5MF, MEGF8, FBXW2, ABCG5, RPS2, MICAL3, SNAPC4,
APLP2, NAV2, RNF40, GUSB, RUBCNL, UBAP2, RBM39, CERS2, METTL17, FPGS, PNN, P2RX5-TAX1BP3, ZBTB48, YLPM1, JAG1, BCKDK, MEGF6, STK38, GSN, SLC35F6, SYVN1, TMEM276-ZFTRAF1, FNDC3B, DDOST, SRC,
STK40, TTLL3, CXXC5, C20orf204, TMEM43, FN1, SF3A2, USP8, REXO4, MYL6B, COX19, WDR5, TOLLIP, SKIC2, ATXN1-AS1, PRKCSH, LAMB1, ATXN2, NAA60, TMEM214, DNPEP, SREBF2, PPP1R10, POLR1A, ELMO3,
MNMIP1, COG4, ZNF276, SLC25A25, KLHL36, PIEZO1, STX16, ATP5PD, C4BPB, INPPL1, TMEM94, GOLGA3, PARP4, CORO1B, SEC31A, EWSR1, TNK2, DRG2, MSTO2P, ZNF710, NR5A1, APOC4-APOC2, NFRKB, SULT1A1, OXLD1,
IRF3, GAK, CCDC40, FLNB, NEAT1, LMF2, TUBGCP6, PEG3, SLC5A6, MC1R, CDC37, MLLT6, PKM, POLDIP2, STAG3L5P-PVRIG2P-PILRB, DOCK6, ZNF335, BCAR1, BTBD19, SETD5, SNORD12C, ACTMAP, RPS14, EEPD1, CCT7,
ZMYND8, ADISSP, ASPHD1, TARBP1, FBXL6, LAMB2, CARD19, STRIP1, ENTPD2, P4HB, TBCB, MRPL20, CUL4A, SLC38A3, ZSWIM8, NAB2, DMPK, RHOF, MTHFSD, MIR636, TRIM28, EIF4A2, C3, AGFG2, GALT,
HSPD1, CHDH, TBC1D9B, POLE, ORMDL1, MAFG, RPS4Y1, UTP6, TESC, ELF3, GMPPA, FLII, CTSD, SPATA20, SUN2, PAXX, PHGDH, HDLBP, YTHDF2, PHLDB3, AMBRA1, LMBR1L, TERT, PTPN18, BAP1,
SUPT16H, ABL1, CSK, CAPN1, COL9A2, LSM7, LTBP3, SPHK1, DHCR24, GCKR, ETV4, ANKH, ZNF655, DAZAP1, EIF5, NCLN, MDP1, INPP5B, PPIB, KLHL18, MAP4K4, ACTN4, RPS10-NUDT3, HSP90AB1, HECTD4,
SNHG14, EEF1D, ABHD14A-ACY1, ZNF142, ATPAF2, CCNL2, LAMP1, ARRDC2, SLC33A2, KRTCAP2, GSTM2, IGFBP1, SNX5, NPRL2, BHLHE40, RABGAP1, AHSA2P, PLD1, DHX30, PGS1, MIR6808, REC8, TM7SF2, C6orf89, TNFRSF12A,
DIDO1, PXDC1, CUX1, ZNF316, RBX1, SLC19A1, BLTP3A, BAG6, HAUS7, ELOF1, SMARCA4, RNF115, PPARD, FANCA, TMEM256-PLSCR3, PCK2, STK36, BICRA, ZXDC, CCHCR1, VPS52, PHF19, HOOK2, FRMD8, PPIH,
MYOM3, HEXD, SH3TC1, ARHGEF28, GRIPAP1, DDRGK1, PHPT1, ADAP1, HDGF, PRR12, SRCAP, ENTR1, ILKAP, STOM, BCAM, RPL7L1, ARF4, HERPUD1, SP5, DECR2, ITFG2, CSF3R, MIR6727, SNHG25, APMAP,
BSG, L1CAM, WDR27, PFKFB4, NISCH, ATXN7, RPL3, NEURL4, CHID1, FGG, SGSH, MAT1A, KRT8, MRPL53, SPG7, CSNK2A1, EPS8L2, TSR1, RXRB, MAP4, ARL6IP4, U2AF1L4, BCL7A, LAD1, RCE1,
WNK2, CCT3, SCRN1, HECTD1, SYNJ2, NRDC, PC, ECHDC2, UBE2G2, DENND4B, PIDD1, MAMDC4, UBFD1, LRRC20, CENPA, TXNDC5, DEAF1, MIR3620, CPSF1, ZNF496, LRP1, FDXR, MIR7114, PTK7, ENO1,
MIR4745, PRPF38B, SELENOH, ABHD15-AS1, PPP1R35, PMF1-BGLAP, SPRY1, GSDME, BUB3, ZNF37BP, POR, AOC3, TTC31, DPH1, PDPK2P, SEPTIN9, GRB10, P3H3, STXBP2, SLC38A7, NOC2L, PROC, POFUT1, RXRA, NAPG,
ACLY, SLC39A14, RALGAPB, HNRNPUL1, GTPBP2, ERVK13-1, NEDD8-MDP1, ANKLE2, USP11, SOX9, VPS51, TF, DGKQ, ABCC10, PLEKHJ1, SAT1, MSH5-SAPCD1, PRRC2B, ABLIM1, IDH3G, ZNF689, ANKS1A, RSAD1, ZNF587, SNORD1B,
ELAC2, ZYG11B, GGT7, BSDC1, QSOX1, TAF1C, MATR3, MIDEAS, FAM219B, EIF4A1, CDK5RAP3, TJAP1, REEP4, TRAPPC8, ALDH2, ZNF514, GNB2, RPS12, SLC26A6, LMNA, TXNRD2, SBF1, AXIN1, GRPEL2, ATRAID,
GABRE, YTHDC1, CSNK2B, TSPAN14, FUS, AP2B1, WAC, PUM1, CARHSP1, DUSP9, TRPV1, SERPINF1, SLC25A11, HNRNPD, AHSG, AGPAT3, UBE2I, LRPAP1, MIR6824, PMF1, VARS1, FGFR1, TNRC6B, CTNS, ZNF707,
JAK3, COQ9, MTFR1L, CDK2AP1, TMEM161A, ADAM15, LRPPRC, QSOX2, COL18A1, SLC35E2B, PAM16, NUCB1, NARS1, FOXK1, TRIM47, CTSH, TBC1D17, DNAAF5, ENOSF1, NRBP2, TRAPPC14, ATP5F1D

RNA-binding protein and cell line: SF3B4 HepG2
